# response to fructose

Organism: Pseudomonas aeruginosa PAO1
Source: Gene Ontology annotations
Aspect: biological process
Evidence codes: IEA electronic annotation

Any process that results in a change in state or activity of a cell or an organism (in terms of movement, secretion, enzyme production, gene expression, etc.) as a result of a fructose stimulus.

Genes annotated directly (1):
- fruR (FruR family transcriptional regulator): involved in, IEA

Identifier: GO:0009750
Synonyms: response to fructose stimulus
Parent terms: is a response to hexose
